Mesenchymal stem cell, Dental pulp
Homo sapiens, CellMarker 2.0

Cell Ontology: CL:0000134
Papers: Influence of different types of pulp treatment during isolation in the obtention of human dental pulp stem cells. Medicina oral, patologia oral y cirugia bucal 2016 (PMID 26946201) | Basic Fibroblast Growth Factor Regulates REX1 Expression Via IL-6 In Stem Cells Isolated From Human Exfoliated Deciduous Teeth. Journal of cellular biochemistry 2016 (PMID 27883224) | Properties of Dental Pulp-derived Mesenchymal Stem Cells and the Effects of Culture Conditions. Journal of endodontics 2017 (PMID 28781092)
Tissue: Dental pulp
Condition: normal

Marker genes (10):
- CD34 (CD34 molecule): experiment (PMID 26946201)
- CD44 (CD44 molecule (IN blood group)): experiment (PMID 27883224)
- ENG (endoglin): experiment (PMID 27883224, 28781092)
- Nestin: experiment (PMID 26946201)
- NT5E (5'-nucleotidase ecto): reported as CD73; experiment (PMID 27883224)
- POU5F1 (POU class 5 homeobox 1): experiment (PMID 26946201)
- PROM1 (prominin 1): reported as CD133; experiment (PMID 26946201)
- PTPRC (protein tyrosine phosphatase receptor type C): reported as CD45; experiment (PMID 26946201)
- STRO-1: experiment (PMID 26946201, 28781092)
- THY1 (Thy-1 cell surface antigen): reported as CD90; experiment (PMID 27883224)
